# APOLIZUMAB

Organism: Homo sapiens
Source: DGIdb

Targets (4):
- HLA-DRB1 (major histocompatibility complex, class II, DR beta 1): inhibitor; ChEMBL
- HLA-DRB3 (major histocompatibility complex, class II, DR beta 3): inhibitor; ChEMBL
- HLA-DRB4 (major histocompatibility complex, class II, DR beta 4): inhibitor; ChEMBL
- HLA-DRB5 (major histocompatibility complex, class II, DR beta 5): inhibitor; ChEMBL
